# Craniofacial asymmetry

Organism: Homo sapiens
Source: Human Phenotype Ontology gene annotations

Asymmetry of the bones of the skull and the face.

Genes with this phenotype in their diseases (7):
- CPLX1 (complexin 1): Wolf-Hirschhorn syndrome (OMIM:194190, frequent)
- CTBP1 (C-terminal binding protein 1): Wolf-Hirschhorn syndrome (OMIM:194190, frequent)
- FGFRL1 (fibroblast growth factor receptor like 1): Wolf-Hirschhorn syndrome (OMIM:194190, frequent)
- LETM1 (leucine zipper and EF-hand containing transmembrane protein 1): Wolf-Hirschhorn syndrome (OMIM:194190, frequent)
- MAF (MAF bZIP transcription factor): Ayme-Gripp syndrome (OMIM:601088, occasional)
- NSD2 (nuclear receptor binding SET domain protein 2): Wolf-Hirschhorn syndrome (OMIM:194190, frequent)
- WHCR (Wolf-Hirschhorn syndrome): Wolf-Hirschhorn syndrome (OMIM:194190, frequent)

Identifier: HP:0004484
Synonyms: Uneven craniofacial structures
Parent terms: is a Cranial asymmetry; is a Facial asymmetry; is a Abnormal facial skeleton morphology
